microRNA set: myofibril (GO:0030016)
Species: Rattus norvegicus
Database: miEAA, GO Annotations indirect mature

microRNAs (5):
rno-miR-133a-5p, rno-miR-338-3p, rno-miR-29c-3p, rno-miR-293-5p, rno-miR-21-5p
